inositol 1,4,5 trisphosphate binding
Caenorhabditis elegans, Gene Ontology annotations

Binding to inositol 1,4,5 trisphosphate.

Identifier: GO:0070679
Synonyms: InsP3 binding; IP3 binding
Parent terms: is a anion binding; is a alcohol binding
Aspect: molecular function
Evidence codes: IBA biological aspect of ancestor; IDA direct assay; IEA electronic annotation

Genes annotated directly (4):
- itr-1 (Inositol 1,4,5-trisphosphate receptor itr-1): enables, IEA; IBA
- spe-41 (Transient receptor ion channel domain-containing protein): enables, IBA
- trp-1 (Transient receptor ion channel domain-containing protein;Transient-receptor-potential-like protein): enables, IBA
- trp-2 (Transient receptor ion channel domain-containing protein): enables, IBA

Shown not to apply (1):
- unc-89 (Muscle M-line assembly protein unc-89): enables, IDA PMID:11080629
